retinitis pigmentosa 18
Drosophila melanogaster, Alliance of Genome Resources disease annotations

A retinitis pigmentosa that has material basis in mutation in the PRPF3 gene on chromosome 1q21.

Identifier: DOID:0110356
Synonyms: PRPF3-related condition; PRPF3-RELATED DISORDERS; RP18
Parent terms: is a autosomal dominant disease; is a retinitis pigmentosa
Evidence codes: IEA electronic annotation

Associated genes (1):
- Prp3 (Precursor RNA processing 3): implicated via orthology, IEA based on PRPF3 (Hsa), Prpf3 (Mmu)
